Organism: Homo sapiens
Source: Probes & Drugs

Targets (11):
- CSNK1A1 (casein kinase 1 alpha 1): biochemical pActivity 6.1
- CSNK1D (casein kinase 1 delta): biochemical pActivity 7.7
- HSPB1 (heat shock protein family B (small) member 1): cellular pActivity 6.8
- MAP4K4 (mitogen-activated protein kinase kinase kinase kinase 4): biochemical pActivity 6.1
- MAP4K5 (mitogen-activated protein kinase kinase kinase kinase 5): biochemical pActivity 5.8
- MAPK14 (mitogen-activated protein kinase 14): biochemical pActivity 7.44; cellular pActivity 6.89
- MINK1 (misshapen like kinase 1): biochemical pActivity 5.4
- PRKACA (protein kinase cAMP-activated catalytic subunit alpha): biochemical pActivity 5.9
- PRKCA (protein kinase C alpha): biochemical pActivity 7.08
- PRKCB (protein kinase C beta): biochemical pActivity 7.77
- PRKD3 (protein kinase D3): biochemical pActivity 5.5

Compound: SB-242235
